Organism: Rattus norvegicus
Source: Rat Genome Database, Mammalian Phenotype annotations

Genes whose perturbation gives this phenotype (1):
- Mir200c (microRNA 200c): PMID:23272142

Phenotype: abnormal intraocular pressure
anomaly in the amount of force per unit area exerted by the intraocular fluid within the eye
Identifier: MP:0005257
Parent terms: is a abnormal eye physiology
